# paranode region of axon

Organism: Homo sapiens
Source: Gene Ontology annotations
Aspect: cellular component
Evidence codes: IBA biological aspect of ancestor; IDA direct assay; IEA electronic annotation; ISS sequence or structural similarity

An axon part that is located adjacent to the nodes of Ranvier and surrounded by lateral loop portions of myelin sheath.

Genes annotated directly (6):
- CNTNAP1 (contactin associated protein 1): located in, ISS; IEA
- EPB41L3 (erythrocyte membrane protein band 4.1 like 3): located in, ISS; IEA
- ERMN (ermin): is active in, IBA | located in, IDA PMID:20934411; IEA
- KCNA1 (potassium voltage-gated channel subfamily A member 1): is active in, IBA | located in, IDA PMID:11086297; IEA
- NCMAP (non-compact myelin associated protein): is active in, IBA | located in, IEA; ISS
- SIRT2 (sirtuin 2): located in, ISS

Genes annotated directly: located in, IEA (5):
- CLDN5 (claudin 5)
- CNTNAP2 (contactin associated protein 2)
- MAG (myelin associated glycoprotein)
- SPTAN1 (spectrin alpha, non-erythrocytic 1)
- SPTBN4 (spectrin beta, non-erythrocytic 4)

Identifier: GO:0033270
Synonyms: paranode
Parent terms: is a cellular anatomical structure; part of main axon
